PMC2936296 F2
Homo sapiens, Enrichr library PFOCR Pathways 2023

Study: PMC2936296
Set type: genes read from a pathway figure of a published paper
Resource: https://pfocr.wikipathways.org/

Genes (9):
- RELA (RELA proto-oncogene, NF-kB subunit)
- RALA (RAS like proto-oncogene A)
- TRA (T cell receptor alpha locus)
- TH (tyrosine hydroxylase)
- MAF (MAF bZIP transcription factor)
- MAK (male germ cell associated kinase)
- MAVS (mitochondrial antiviral signaling protein)
- TEK (TEK receptor tyrosine kinase)
- ATG12 (autophagy related 12)
